# basaloid squamous cell carcinoma

Organism: Homo sapiens
Source: Rat Genome Database disease ontology annotations
Evidence codes: IAGP association of genotype and phenotype

A squamous cell carcinoma that has a solid, closely packed growth of cells with hyperchromatic nuclei, scant cytoplasm, small cystic spaces, and foci of necrosis. It has overlying squamous dysplasia, rare foci of overt keratinization, and/or coexistent keratinizing squamous cell carcinoma.

Genes annotated directly (1):
- PTCH1 (patched 1): IAGP PMID:25395299

Identifier: DOID:5522
Synonyms: Basaloid carcinoma
Parent terms: is a squamous cell carcinoma; is a basal cell carcinoma
